# ELAVL2

Organism: Homo sapiens
Source: Enrichr library BioPlex 2017
Set type: proteins that physically interact with the named protein or belong to its complex
Resource: http://bioplex.hms.harvard.edu/

Genes (98):
RALY, RBMX, HNRNPCL1, H1-6, ELAVL3, CLK2, MOV10, SUPV3L1, WDR46, PRKRA, H1-1, MATR3, APOBEC3B, MKRN2, PABPC4, NCBP3, PUM1, IGF2BP1, ZCCHC3, RBM45, FAM120A, STRBP, LARP1B, HNRNPL, ESRP1,
H2AX, APOBEC3F, SRSF8, CDC5L, PHAX, IGF2BP3, CCDC9, GTPBP3, POLR3H, RNPS1, CWF19L2, APOBEC3D, RBM22, IGF2BP2, TFIP11, ZNF346, PABPC4L, TRA2B, CCDC12, RO60, SNW1, ZC3H14, ATXN2, SRRM2, PUM2,
PPIE, ACIN1, AQR, CDKN2AIP, IREB2, GSPT2, CDX1, SAFB, RBMS2, ISY1, CRNKL1, PABPC1, LARP1, CELF5, YBX2, CASC3, HNRNPR, ZFR, ZC3H18, PNN, CWF19L1, YTHDC1, CLK3, ZC3H11A, SRSF1,
UPF1, SRSF10, STAU2, ESS2, SYF2, H1-4, XAB2, SUGP2, SAFB2, PAIP1, CDC40, HNRNPUL2, SRRT, ZNF326, TRA2A, PAIP2B, ALG13, SYNCRIP, RBMXL1, HNRNPC, ILF2, GCFC2, DKC1
